Set: (ER)-localized multiprotein complex, Ig heavy chains associated (mouse)
Species: Mus musculus
Database: Enrichr library CORUM
Set type: subunits of a protein complex or assembly
Resource: http://mips.helmholtz-muenchen.de/genre/proj/corum/

Genes (10):
- Dnajb11 (DnaJ heat shock protein family (Hsp40) member B11)
- Hsp90b1 (heat shock protein 90, beta (Grp94), member 1)
- Hspa5 (heat shock protein family A (Hsp70) member 5)
- Hyou1 (hypoxia up-regulated 1)
- P4hb (prolyl 4-hydroxylase, beta polypeptide)
- Pdia4 (protein disulfide isomerase associated 4)
- Ppib (peptidylprolyl isomerase B)
- Cabp1 (calcium binding protein 1)
- Sdf2l1 (stromal cell-derived factor 2-like 1)
- Uggt1 (UDP-glucose glycoprotein glucosyltransferase 1)
